Organism: Candida albicans SC5314
Source: Gene Ontology annotations
Aspect: molecular function
Evidence codes: IBA biological aspect of ancestor

Genes annotated directly (1):
- ACH1 (acetyl-CoA hydrolase): enables, IBA

GO term: acetate CoA-transferase activity
Catalysis of the reaction: an acyl-CoA + acetate = a carboxylate + acetyl-CoA.
Identifier: GO:0008775
Parent terms: is a CoA-transferase activity
